Organism: Sus scrofa
Source: Gene Ontology annotations
Aspect: molecular function
Evidence codes: IEA electronic annotation

Genes annotated directly: enables, IEA (5):
DLD, GSR, TXNRD1, TXNRD2, TXNRD3

Further genes annotated to more specific terms (4):
NXN, PGK1, SELENOT, TXNDC17

GO term: oxidoreductase activity, acting on a sulfur group of donors, NAD(P) as acceptor
Catalysis of an oxidation-reduction (redox) reaction in which a sulfur-containing group acts as a hydrogen or electron donor and reduces NAD or NADP.
Identifier: GO:0016668
Synonyms: oxidoreductase activity, acting on NADH or NADPH, disulfide as acceptor; oxidoreductase activity, acting on NADH or NADPH, disulphide as acceptor; oxidoreductase activity, acting on sulphur group of donors, NAD or NADP as acceptor
Parent terms: is a oxidoreductase activity, acting on a sulfur group of donors
Child terms with annotated genes: dihydrolipoyl dehydrogenase (NADH) activity (1); glutathione-disulfide reductase (NADPH) activity (3); protein-disulfide reductase [NAD(P)H] activity (7)
